Set: increased red cell sickling tendency
Species: Homo sapiens
Database: Harmonizome dataset GWASdb SNP-Phenotype Associations
Link: http://jjwanglab.org/gwasdb/gwasdb2/gwasdb2/go_trait/HP:0008346
Set type: phenotype
Association: gene-phenotype associations by manual GWAS curation
Measurement: genetic association by data aggregation from genome-wide association and other genetic association studies

Genes (47):
BCL11A, UGT1A10, OR51B5, NPRL3, OTUD3, OR51B6, RFX3, MCC, CDH9, SCAND3, PHEX, ST6GALNAC3, PHACTR1, HYKK, SGCD, CDH26, CACNA2D2, HK2, ATP6V0A4, NLGN4X, BMPR1A, MAP2K5, IL17RD, SEMA5A, SYCE3,
PRMT8, ARHGEF3, SPRED3, NRP1, PLPP3, MED27, PAX8, INTS13, USP43, WWOX, RAD51B, SVIL, CSMD1, SLC24A2, RNF220, JAKMIP1, KLHL33, UROC1, CSGALNACT1, C14orf132, LOC643542, ACAN
